Gene set: negative regulation of protein import into nucleus
Species: Homo sapiens
Database: Harmonizome dataset GO Biological Process Annotations
Description: Any process that stops, prevents, or reduces the frequency, rate or extent of the movement of proteins from the cytoplasm into the nucleus. (Gene Ontology, GO_0042308)
Link: http://amigo.geneontology.org/amigo/term/GO:0042308
Set type: biological process
Association: gene-biological process associations from curated gene annotations
Measurement: association by literature curation

Genes (55):
TBC1D10C, C1QTNF3, NLRP3, WWTR1, SFRP5, THRA, PKIG, PKD2, MDFI, FZD1, RAB23, DAB2IP, PPM1B, CHP1, BMP7, PDE2A, TACC3, PKIA, PBLD, EMD, TONSL, SNAI2, NFKBIE, APC2, UACA,
GSK3B, PPM1A, MDFIC, CCDC22, PSMD10, ANGPT1, CABP1, SRI, MTOR, LITAF, APOD, PKD1, FAF1, GAS6, SUFU, CYLD, NFKBIA, G3BP2, NFKBIL1, DYRK2, FAM89B, IL10, NF1, PARP10, AXIN2,
CD36, FBXW11, MAPK7, DACT3, MXI1
